GO term: vitamin E metabolic process
Species: Xenopus tropicalis
Database: Gene Ontology annotations
Description: The chemical reactions and pathways involving vitamin E, tocopherol, which includes a series of eight structurally similar compounds. Alpha-tocopherol is the most active form in humans and is a powerful biological antioxidant.
Identifier: GO:0042360
Synonyms: tocopherol metabolic process; tocopherol metabolism; vitamin E metabolism
Parent terms: is a metabolic process
Aspect: biological process
Evidence codes: IBA biological aspect of ancestor

Genes annotated directly (1):
- ttpa (tocopherol (alpha) transfer protein): involved in, IBA
